Organism: Homo sapiens
Source: miEAA, GO Annotations indirect mature

microRNAs (77):
- hsa-miR-5089-5p
- hsa-miR-3120-3p
- hsa-miR-619-5p
- hsa-miR-192-5p
- hsa-miR-4795-5p
- hsa-miR-122-3p
- hsa-miR-3622a-5p
- hsa-miR-128-3p
- hsa-miR-4423-3p
- hsa-miR-5582-5p
- hsa-miR-7154-3p
- hsa-miR-5197-3p
- hsa-miR-144-3p
- hsa-miR-3916
- hsa-miR-193b-3p
- hsa-miR-224-5p
- hsa-miR-6077
- hsa-miR-3125
- hsa-miR-4717-3p
- hsa-miR-4533
- hsa-miR-1976
- hsa-miR-4748
- hsa-miR-1247-3p
- hsa-miR-146a-5p
- hsa-miR-216a-3p
- hsa-miR-6727-3p
- hsa-miR-6894-5p
- hsa-miR-500b-3p
- hsa-miR-765
- hsa-miR-3617-3p
- hsa-miR-4310
- hsa-miR-4803
- hsa-miR-519b-3p
- hsa-miR-3173-3p
- hsa-miR-4448
- hsa-miR-3681-3p
- hsa-miR-519c-3p
- hsa-miR-615-3p
- hsa-miR-3664-5p
- hsa-miR-329-5p
- hsa-miR-592
- hsa-miR-92a-3p
- hsa-miR-514b-5p
- hsa-miR-5003-3p
- hsa-miR-215-5p
- hsa-miR-6506-5p
- hsa-miR-409-3p
- hsa-miR-3928-3p
- hsa-miR-1295b-3p
- hsa-miR-4722-3p
- hsa-miR-1252-5p
- hsa-miR-4311
- hsa-miR-6747-3p
- hsa-miR-6772-3p
- hsa-miR-362-3p
- hsa-miR-26b-5p
- hsa-miR-3908
- hsa-miR-216b-5p
- hsa-miR-7847-3p
- hsa-miR-573
- hsa-miR-4709-3p
- hsa-miR-889-3p
- hsa-miR-4476
- hsa-miR-3616-5p
- hsa-miR-513c-5p
- hsa-miR-3185
- hsa-miR-519a-3p
- hsa-miR-766-5p
- hsa-miR-6876-5p
- hsa-miR-6891-5p
- hsa-miR-329-3p
- hsa-miR-597-5p
- hsa-miR-7157-5p
- hsa-miR-580-5p
- hsa-miR-6859-5p
- hsa-miR-4268
- hsa-miR-4464

microRNA set: four-way junction helicase activity (GO:0009378)
